Disease: thyroid dyshormonogenesis 3
Species: Danio rerio
Database: Alliance of Genome Resources disease annotations
Description: A familial thyroid dyshormonogenesis that has material basis in homozygous or compound heterozygous mutation in TG on chromosome 8q24.22.
Identifier: DOID:0112187
Synonyms: congenital hypothyroidism due to dyshormonogenesis 3; genetic defect in thyroid hormonogenesis 3; IODOTYROSYL COUPLING DEFECT; TDH3
Parent terms: is a autosomal recessive disease; is a familial thyroid dyshormonogenesis
Evidence codes: IEA electronic annotation

Associated genes (1):
- tg (thyroglobulin): implicated via orthology, IEA based on TG (Hsa)
